Organism: Caenorhabditis elegans
Source: WormBase anatomy annotations

Genes expressed here (3):
- pes-1 (Forkhead box protein pes-1): WBPaper00001926
- pal-1 (Homeobox protein pal-1): WBPaper00040986; WBPaper00004499
- fkh-2 (Forkhead box protein fkh-2): WBPaper00004461

Genes expressed here: WBPaper00040986 (10):
attf-4 myrf-2 cdc-5L unc-130 fkh-4 ceh-41 C25D7.10 lin-26 dhhc-10 ceh-21

Structure: Dpap
embryonic cell
Identifier: WBbt:0006054
Parent terms: is a embryonic cell
